microRNA set: ANP32A
Species: Homo sapiens
Database: miEAA, NPInter mature

microRNAs (120):
hsa-miR-105-3p, hsa-miR-1178-3p, hsa-miR-1180-3p, hsa-miR-1197, hsa-miR-1256, hsa-miR-1276, hsa-miR-1285-3p, hsa-miR-129-5p, hsa-miR-1299, hsa-miR-1305, hsa-miR-1306-3p, hsa-miR-132-3p, hsa-miR-138-2-3p, hsa-miR-143-3p, hsa-miR-145-3p, hsa-miR-146a-3p, hsa-miR-146b-3p, hsa-miR-1537-3p, hsa-miR-17-3p, hsa-miR-181a-3p, hsa-miR-181b-5p, hsa-miR-181c-3p, hsa-miR-181d-5p, hsa-miR-186-3p, hsa-miR-188-3p,
hsa-miR-203a-3p, hsa-miR-205-3p, hsa-miR-2110, hsa-miR-2115-3p, hsa-miR-2116-3p, hsa-miR-212-3p, hsa-miR-212-5p, hsa-miR-219a-2-3p, hsa-miR-22-3p, hsa-miR-28-3p, hsa-miR-3115, hsa-miR-3120-3p, hsa-miR-3126-3p, hsa-miR-3133, hsa-miR-3148, hsa-miR-3149, hsa-miR-3152-3p, hsa-miR-3153, hsa-miR-3163, hsa-miR-3166, hsa-miR-3184-5p, hsa-miR-3185, hsa-miR-3190-5p, hsa-miR-32-3p, hsa-miR-3201,
hsa-miR-330-3p, hsa-miR-335-3p, hsa-miR-340-3p, hsa-miR-34a-3p, hsa-miR-34c-3p, hsa-miR-371a-3p, hsa-miR-373-3p, hsa-miR-374a-3p, hsa-miR-384, hsa-miR-423-3p, hsa-miR-425-3p, hsa-miR-4262, hsa-miR-4263, hsa-miR-4271, hsa-miR-4274, hsa-miR-4278, hsa-miR-4282, hsa-miR-4297, hsa-miR-4311, hsa-miR-4329, hsa-miR-449a, hsa-miR-449b-3p, hsa-miR-450a-5p, hsa-miR-452-3p, hsa-miR-486-3p,
hsa-miR-493-3p, hsa-miR-494-3p, hsa-miR-495-3p, hsa-miR-498-5p, hsa-miR-508-3p, hsa-miR-513a-3p, hsa-miR-542-3p, hsa-miR-545-3p, hsa-miR-548a-3p, hsa-miR-548d-3p, hsa-miR-548e-3p, hsa-miR-548f-3p, hsa-miR-548n, hsa-miR-548p, hsa-miR-548q, hsa-miR-548x-3p, hsa-miR-553, hsa-miR-555, hsa-miR-556-3p, hsa-miR-561-3p, hsa-miR-568, hsa-miR-576-3p, hsa-miR-582-3p, hsa-miR-583, hsa-miR-587,
hsa-miR-589-3p, hsa-miR-590-3p, hsa-miR-596, hsa-miR-607, hsa-miR-612, hsa-miR-615-3p, hsa-miR-616-3p, hsa-miR-625-3p, hsa-miR-628-3p, hsa-miR-641, hsa-miR-643, hsa-miR-649, hsa-miR-653-5p, hsa-miR-661, hsa-miR-7-1-3p, hsa-miR-7-2-3p, hsa-miR-766-3p, hsa-miR-873-5p, hsa-miR-877-3p, hsa-miR-888-3p
